Organism: Mus musculus
Source: MSigDB 2026.2.Mm, tumour phenotype ontology

Members (54):
- Lig4 (ligase IV, DNA, ATP-dependent)
- Nbn (nibrin)
- Epm2a (epilepsy, progressive myoclonic epilepsy, type 2 gene alpha)
- Mir146 (microRNA 146)
- Prdx1 (peroxiredoxin 1)
- Hace1 (HECT domain and ankyrin repeat containing, E3 ubiquitin protein ligase 1)
- Mlh1 (mutL homolog 1)
- Bmf (BCL2 modifying factor)
- Srpx (sushi-repeat-containing protein)
- Ndrg2 (N-myc downstream regulated gene 2)
- Rc3h1 (RING CCCH (C3H) domains 1)
- Chd2 (chromodomain helicase DNA binding protein 2)
- Ikzf1 (IKAROS family zinc finger 1)
- Pten (phosphatase and tensin homolog)
- Pml (promyelocytic leukemia)
- Pold1 (polymerase (DNA directed), delta 1, catalytic subunit)
- Fen1 (flap structure specific endonuclease 1)
- Brca1 (breast cancer 1, early onset)
- Cdkn1a (cyclin dependent kinase inhibitor 1A)
- Skil (SKI-like proto-oncogene)
- Xrcc6 (X-ray repair cross complementing 6)
- Brca2 (breast cancer 2, early onset)
- Atm (ataxia telangiectasia mutated)
- Rad50 (RAD50 double strand break repair protein)
- E2f1 (E2F transcription factor 1)
- Trp53bp1 (transformation related protein 53 binding protein 1)
- Egr1 (early growth response 1)
- Cdkn2a (cyclin dependent kinase inhibitor 2A)
- Msh2 (mutS homolog 2)
- Ifng (interferon gamma)
- Pole4 (polymerase (DNA-directed), epsilon 4 (p12 subunit))
- Rnf8 (ring finger protein 8)
- Trp53 (transformation related protein 53)
- Mtf1 (metal response element binding transcription factor 1)
- Uimc1 (ubiquitin interaction motif containing 1)
- Trp73 (transformation related protein 73)
- Prf1 (perforin 1 (pore forming protein))
- Pms2 (PMS1 homolog2, mismatch repair system component)
- Cop1 (COP1, E3 ubiquitin ligase)
- Stk38 (serine/threonine kinase 38)
- Cdkn2c (cyclin dependent kinase inhibitor 2C)
- H2ax (H2A.X variant histone)
- Trp53bp2 (transformation related protein 53 binding protein 2)
- Zeb1 (zinc finger E-box binding homeobox 1)
- Prkdc (protein kinase, DNA activated, catalytic polypeptide)
- Tcf3 (transcription factor 3)
- Kras (Kras proto-oncogene, GTPase)
- Runx1 (runt related transcription factor 1)
- Atad5 (ATPase family, AAA domain containing 5)
- Mdm2 (MDM2 proto-oncogene)
- Fdxr (ferredoxin reductase)
- Mcm4 (minichromosome maintenance complex component 4)
- Spi1 (Spi-1 proto-oncogene)
- Mgmt (O-6-methylguanine-DNA methyltransferase)

Gene list: MPT_INCREASED_THYMUS_TUMOR_INCIDENCE
greater than the expected number of neoplams in the thymus occurring in a specific population in a given time period
Exact source: MP:0010365
